Disease: eczema herpeticum
Species: Xenopus tropicalis
Database: Alliance of Genome Resources disease annotations
Description: A herpes simplex that results in infection located in skin, effected by preexisting dermatosis, has material basis in Human herpesvirus 1 (Simplexvirus humanalpha1) or 2 (Simplexvirus humanalpha2). The infection has symptom watery blisters, has symptom fever, and has symptom swelling of the lymph nodes.
Identifier: DOID:9123
Synonyms: eczema vaccinatum; herpes simplex dermatitis; herpes simplex dermatitis of eyelid; herpes simplex eyelid dermatitis; herpes simplex virus dermatitis; herpes simplex virus eyelid dermatitis
Parent terms: is a herpes simplex; is a Eczematous Skin Diseases
Evidence codes: IEA electronic annotation

Associated genes (1):
- ifng (interferon gamma): marker via orthology, IEA based on IFNG (Hsa) | implicated via orthology, IEA based on IFNG (Hsa)
